microRNA set: GAGGCCG
Species: Homo sapiens
Database: miEAA, miRBase Seed family mature

microRNAs (1):
hsa-miR-6089
